Gene set: 17711579-Figure1
Species: Homo sapiens
Database: Harmonizome dataset GeneSigDB Published Gene Signatures
Study: PMID:17711579
Link: http://genesigdb.org/genesigdb/signaturedetail.jsp?signatureId=17711579-Figure1
Set type: PubMedID
Association: gene-PubMedID associations by PubMedID of publication reporting gene signature
Measurement: association by data aggregation

Genes (85):
GABRB2, NAV3, WDR4, USP3, DNAI2, OR12D3, CDK5, KCNK5, HYAL1, TRO, CLCN6, ASCL3, ZNF334, TARS3, PCNX2, PCDHB5, GKAP1, ZNF33A, FANCF, HEYL, ROCK1, IL6ST, GPC5, MEGF10, DEPDC1B,
PDE3B, TNK2, FTHL17, IL1A, CORO7, GPR61, NEO1, ANGEL2, GMDS, ANKFY1, USP6NL, ZNF488, PRKCA, PRDM5, NRIP1, KERA, CHFR, DMXL2, PCDH20, PIP4P1, MLF1, H4C14, EXOC6, PCDHB9, SLC30A6,
RAB27B, CLCA1, PIK3C3, NREP, SLC39A3, SUSD2, DNAH5, FYN, NF1, CPT1B, ASCC1, CXCL5, BCL2L10, ZNF436, HEXD, CDKN2B, LAMB1, CLSTN3, UCP2, MARCKS, LRP6, MAML2, RAD51B, KATNB1, MYO1E,
TRIO, VPS54, SLC25A36, ZFP37, DUS3L, ARHGEF10L, DNMT3A, KAT6B, PCGF2, ZNF174
